blood coagulation
Gallus gallus, Gene Ontology annotations

The sequential process in which the multiple coagulation factors of the blood interact, ultimately resulting in the formation of an insoluble fibrin clot; it may be divided into three stages: stage 1, the formation of intrinsic and extrinsic prothrombin converting principle; stage 2, the formation of thrombin; stage 3, the formation of stable fibrin polymers.

Identifier: GO:0007596
Synonyms: blood clotting
Parent terms: is a hemostasis; is a coagulation; part of wound healing
Child terms with annotated genes: platelet activation (22); blood coagulation, fibrin clot formation (10)
Aspect: biological process
Evidence codes: IBA biological aspect of ancestor; IEA electronic annotation; ISS sequence or structural similarity

Genes annotated directly (4):
- F13B (coagulation factor XIII B chain): involved in, IBA; IEA
- F9 (coagulation factor IX): involved in, IEA; IBA; ISS
- VWF (von Willebrand factor): involved in, IBA; IEA
- F7 (coagulation factor VII): involved in, IEA; IBA

Genes annotated directly: involved in, IEA (36):
- LOC112531347 (microfibril-associated glycoprotein 4-like)
- F2RL3 (F2R like thrombin/trypsin receptor 3)
- LOC427816 (tenascin XB)
- FGA (fibrinogen alpha chain)
- LOC101752065 (angiopoietin-related protein 7-like)
- LOC424748 (coagulation factor IX-like)
- ANGPTL3 (angiopoietin like 3)
- P2RY12 (purinergic receptor P2Y12)
- ANGPT2 (angiopoietin 2)
- ANO6 (anoctamin 6)
- LOC416197 (proteinase-activated receptor 2-like)
- FGB (fibrinogen beta chain)
- ANGPTL4 (angiopoietin like 4)
- GP9 (glycoprotein IX platelet)
- FGL1B (fibrinogen like 1B)
- FGL1A (fibrinogen like 1A)
- ANGPT4 (angiopoietin 4)
- PROC (protein C, inactivator of coagulation factors Va and VIIIa)
- P2RY8 (purinergic receptor P2Y8)
- ANGPT1 (angiopoietin 1)
- F2 (coagulation factor II, thrombin)
- F2RL1 (F2R like trypsin receptor 1)
- TFPI2 (tissue factor pathway inhibitor 2)
- SERPINA10 (serpin family A member 10)
- FGG (fibrinogen gamma chain)
- F3 (coagulation factor III, tissue factor)
- F10 (coagulation factor X)
- KLKB1 (kallikrein B1)
- F2RL2 (coagulation factor II thrombin receptor like 2)
- ANGPTL2 (angiopoietin-like 2)
- LOC428593 (plasminogen-like)
- IFNAR2 (interferon alpha and beta receptor subunit 2)
- SERPIND1 (serpin family D member 1)
- ANGPTL1 (angiopoietin like 1)
- ANGPTL7 (angiopoietin like 7)
- PLG (plasminogen)

Genes annotated directly: involved in, IBA (5):
F5, PROZ, VKORC1, A0A8V0Z537, F12

Further genes annotated to more specific terms (18):
- ADRA2C (adrenoceptor alpha 2C)
- AXL (AXL receptor tyrosine kinase)
- BLOC1S4 (biogenesis of lysosomal organelles complex 1 subunit 4)
- CD40LG (CD40 ligand)
- ENTPD1 (ectonucleoside triphosphate diphosphohydrolase 1)
- F13A1 (coagulation factor XIII A chain)
- FERMT3 (FERM domain containing kindlin 3)
- FN1 (fibronectin 1)
- GP5 (glycoprotein V platelet)
- ITGB3 (integrin subunit beta 3)
- ITPR3 (inositol 1,4,5-trisphosphate receptor type 3)
- P2RY1 (purinergic receptor P2Y1)
- PEAR1 (platelet endothelial aggregation receptor 1)
- RAP2B (RAP2B, member of RAS oncogene family)
- RASA3 (RAS p21 protein activator 3)
- SLC6A4 (solute carrier family 6 member 4)
- THBS1 (thrombospondin 1)
- TUBB1 (tubulin beta 1 class VI)
